Gene set: PMC11037416__F1
Species: Homo sapiens
Database: Harmonizome dataset PFOCR Pathway Figure Associations 2024
Description: Non‐apoptotic regulated cell death mediates reprogramming of the tumour immune microenvironment by macrophages (Pathway Figure Optical Character Recognition, )
Study: PMC11037416
Link: https://pfocr.wikipathways.org/figures/PMC11037416__F1.html
Set type: pathway
Association: protein-pathway associations extracted from figures in published literature
Measurement: association by literature curation

Genes (17):
ADA, ULK2, GLS, ATG101, GSS, ATG3, ATG7, ATG12, ATG10, ATG13, ULK1, LPCAT3, TF, ATG5, GPX4, ASCL4, MTOR
